# Artery - Aorta Male 70-79

Organism: Homo sapiens
Source: Enrichr library GTEx Tissues V8 2023
Set type: genes expressed above or below average in a tissue or tissue sample
Resource: https://gtexportal.org/home/

Up-regulated or higher (100):
- ADRA2C (adrenoceptor alpha 2C)
- AEBP1 (AE binding protein 1)
- ANKRD37 (ankyrin repeat domain 37)
- ANO1 (anoctamin 1)
- ANTXR1 (ANTXR cell adhesion molecule 1)
- BGN (biglycan)
- C1QTNF8 (C1q and TNF related 8)
- C5orf46 (chromosome 5 open reading frame 46)
- C8orf34 (chromosome 8 open reading frame 34)
- CARTPT (CART prepropeptide)
- CDH13 (cadherin 13)
- CLEC18A (C-type lectin domain family 18 member A)
- COL14A1 (collagen type XIV alpha 1 chain)
- COL21A1 (collagen type XXI alpha 1 chain)
- CPXM2 (carboxypeptidase X, M14 family member 2)
- CRISPLD1 (cysteine rich secretory protein LCCL domain containing 1)
- CYTL1 (cytokine like 1)
- EFEMP1 (EGF-like fibulin extracellular matrix protein 1)
- ELN (elastin)
- EXT1 (exostosin glycosyltransferase 1)
- FBLIM1 (filamin binding LIM protein 1)
- FBLN5 (fibulin 5)
- FGL2 (fibrinogen like 2)
- FMOD (fibromodulin)
- FOXC1 (forkhead box C1)
- FOXC2 (forkhead box C2)
- FOXS1 (forkhead box S1)
- FRZB (frizzled related protein)
- GABRR1 (gamma-aminobutyric acid type A receptor subunit rho1)
- GADD45B (growth arrest and DNA damage inducible beta)
- GAS6 (growth arrest specific 6)
- GDF7 (growth differentiation factor 7)
- HAPLN3 (hyaluronan and proteoglycan link protein 3)
- HAUS7 (HAUS augmin like complex subunit 7)
- IGFBP2 (insulin like growth factor binding protein 2)
- IGFBP7 (insulin like growth factor binding protein 7)
- IL13RA2 (interleukin 13 receptor subunit alpha 2)
- ITGA10 (integrin subunit alpha 10)
- ITGA11 (integrin subunit alpha 11)
- ITGA8 (integrin subunit alpha 8)
- ITGB5 (integrin subunit beta 5)
- KALRN (kalirin RhoGEF kinase)
- KCNA5 (potassium voltage-gated channel subfamily A member 5)
- KCNK15 (potassium two pore domain channel subfamily K member 15)
- KCNK17 (potassium two pore domain channel subfamily K member 17)
- LDOC1 (LDOC1 regulator of NFKB signaling)
- LGR6 (leucine rich repeat containing G protein-coupled receptor 6)
- LIMS3 (LIM zinc finger domain containing 3)
- LIMS4 (LIM zinc finger domain containing 4)
- LOXL1 (lysyl oxidase like 1)
- LTBP1 (latent transforming growth factor beta binding protein 1)
- LTBP2 (latent transforming growth factor beta binding protein 2)
- LTBP3 (latent transforming growth factor beta binding protein 3)
- MAGEC3 (MAGE family member C3)
- MEGF6 (multiple EGF like domains 6)
- MFGE8 (milk fat globule EGF and factor V/VIII domain containing)
- MGP (matrix Gla protein)
- MRAP2 (melanocortin 2 receptor accessory protein 2)
- MYH10 (myosin heavy chain 10)
- MYH9 (myosin heavy chain 9)
- MYO1D (myosin ID)
- NAV1 (neuron navigator 1)
- NOX4 (NADPH oxidase 4)
- NPR1 (natriuretic peptide receptor 1)
- NXPH3 (neurexophilin 3)
- OGN (osteoglycin)
- OMD (osteomodulin)
- PCDH11X (protocadherin 11 X-linked)
- PCDH7 (protocadherin 7)
- PCDHB16 (protocadherin beta 16)
- PDGFC (platelet derived growth factor C)
- PID1 (phosphotyrosine interaction domain containing 1)
- PLD5 (phospholipase D family member 5)
- PLS3 (plastin 3)
- PLXDC2 (plexin domain containing 2)
- PMEPA1 (prostate transmembrane protein, androgen induced 1)
- PPP1R3C (protein phosphatase 1 regulatory subunit 3C)
- PRDM16 (PR/SET domain 16)
- PRDM6 (PR/SET domain 6)
- PRKG1 (protein kinase cGMP-dependent 1)
- PROS1 (protein S)
- PTGIS (prostaglandin I2 synthase)
- SLC14A1 (solute carrier family 14 member 1 (Kidd blood group))
- SLC27A3 (solute carrier family 27 member 3)
- SMAD7 (SMAD family member 7)
- SMOC2 (SPARC related modular calcium binding 2)
- SNURF (SNRPN upstream open reading frame)
- SOD3 (superoxide dismutase 3)
- SOST (sclerostin)
- ST6GAL2 (ST6 beta-galactoside alpha-2,6-sialyltransferase 2)
- STAC (SH3 and cysteine rich domain)
- SUSD5 (sushi domain containing 5)
- TBXA2R (thromboxane A2 receptor)
- THBS2 (thrombospondin 2)
- TPH1 (tryptophan hydroxylase 1)
- TRAF5 (TNF receptor associated factor 5)
- USP35 (ubiquitin specific peptidase 35)
- VCAN (versican)
- WWP2 (WW domain containing E3 ubiquitin protein ligase 2)
- ZNF395 (zinc finger protein 395)
